GO term: neuron differentiation
Species: Mus musculus
Database: Gene Ontology annotations
Description: The process in which a relatively unspecialized cell acquires specialized features of a neuron.
Identifier: GO:0030182
Parent terms: is a cell differentiation; part of generation of neurons
Child terms with annotated genes: noradrenergic neuron differentiation (11); medial motor column neuron differentiation (2); central nervous system neuron differentiation (265); hair cell differentiation (66); mechanoreceptor differentiation (97); photoreceptor cell differentiation (86); neuron fate commitment (80); neuron development (1023); peripheral nervous system neuron differentiation (12); neuroendocrine cell differentiation (11); dopaminergic neuron differentiation (36); GABAergic neuron differentiation (38); glutamatergic neuron differentiation (31)
Aspect: biological process
Further genes annotated only to more specific terms: 1044
Evidence codes: IBA biological aspect of ancestor; IDA direct assay; IEA electronic annotation; IEP expression pattern; IGI genetic interaction; IMP mutant phenotype; ISA sequence alignment; ISO sequence orthology; ISS sequence or structural similarity; TAS traceable author statement

Genes annotated directly (125):
- En1 (engrailed 1): acts upstream of or within, IGI with En2 (occurs in midbrain; results in acquisition of features of dopaminergic neuron) PMID:15175251; IGI with En2 (occurs in midbrain; results in acquisition of features of CNS neuron (sensu Vertebrata)) PMID:15340832; IGI with En2 (occurs in midbrain; results in acquisition of features of dopaminergic neuron) PMID:15340832; IGI with En2 (occurs in future midbrain; results in acquisition of features of serotonergic neuron) PMID:15607945 | involved in, IBA
- Nrbp2 (nuclear receptor binding protein 2): involved in, IEP PMID:18619852; IBA
- Aldh1a2 (aldehyde dehydrogenase family 1, subfamily A2): acts upstream of or within, IMP (occurs in future spinal cord; results in acquisition of features of neuron) PMID:15652703; IMP (occurs in future spinal cord; results in acquisition of features of motor neuron) PMID:15753214
- Hdac2 (histone deacetylase 2): acts upstream of or within, IGI with Hdac1 PMID:19380719
- Brsk1 (BR serine/threonine kinase 1): acts upstream of or within, IGI with Brsk2 (occurs in cerebral cortex; results in acquisition of features of CNS neuron (sensu Vertebrata)) PMID:15705853; IGI with Brsk2 (occurs in hippocampus; results in acquisition of features of CNS neuron (sensu Vertebrata)) PMID:15705853
- Diaph3 (diaphanous related formin 3): acts upstream of or within, IMP PMID:27848932
- Cdk5 (cyclin dependent kinase 5): acts upstream of or within, IMP PMID:16237170; ISA PMID:17202132 | involved in, ISS; ISO
- Pou4f2 (POU domain, class 4, transcription factor 2): acts upstream of or within, IGI with Isl1 (occurs in retina; results in acquisition of features of retinal ganglion cell) PMID:18434421; IMP (occurs in retina; results in acquisition of features of retinal ganglion cell) PMID:8637595; IMP (occurs in retina; results in acquisition of features of retinal ganglion cell) PMID:9630743
- Nfix (nuclear factor I/X): involved in, IMP PMID:29437824
- Ppp1cc (protein phosphatase 1 catalytic subunit gamma): acts upstream of or within, ISS PMID:17202132 | involved in, IBA
- Bahcc1 (BAH domain and coiled-coil containing 1): acts upstream of or within, IMP PMID:32969152
- Lmx1a (LIM homeobox transcription factor 1 alpha): acts upstream of or within, IMP (occurs in neural tube roof plate; results in acquisition of features of interneuron) PMID:15183721 | involved in, IBA
- Pou3f2 (POU domain, class 3, transcription factor 2): acts upstream of or within, IDA (results in acquisition of features of CNS neuron (sensu Vertebrata)) PMID:17141158 | involved in, IDA PMID:24243019
- Btg2 (BTG anti-proliferation factor 2): acts upstream of or within, ISO
- Nif3l1 (Ngg1 interacting factor 3-like 1 (S. pombe)): involved in, IMP PMID:12522100
- Itm2c (integral membrane protein 2C): involved in, IEA; ISO
- Adnp (activity-dependent neuroprotective protein): involved in, IMP PMID:32533114
- Herc2 (HECT and RLD domain containing E3 ubiquitin protein ligase 2): acts upstream of or within, IDA (occurs in brain) PMID:26355680
- Hipk1 (homeodomain interacting protein kinase 1): involved in, IMP PMID:20579985
- Ascl1 (achaete-scute family bHLH transcription factor 1): acts upstream of or within, IGI with Helt (results in acquisition of features of GABAergic neuron) PMID:15071116; IMP (occurs in hindbrain; results in acquisition of features of serotonergic neuron) PMID:15133515; IMP (occurs in hypothalamus) PMID:16469766; IDA (results in acquisition of features of olfactory receptor cell) PMID:18184563 | involved in, IDA PMID:24243019; IBA
- Notch1 (notch 1): acts upstream of or within, IMP (occurs in embryo; results in acquisition of features of neuron) PMID:9102301
- Abcb1b (ATP-binding cassette, sub-family B member 1B): acts upstream of or within, IMP (occurs in neuronal-restricted precursor) PMID:22545122
- Tuba1a (tubulin, alpha 1A): involved in, IMP PMID:28687665; IBA
- Helt (helt bHLH transcription factor): acts upstream of or within, IGI with Ascl1 (results in acquisition of features of GABAergic neuron) PMID:15071116
- Mecp2 (methyl CpG binding protein 2): acts upstream of or within, IMP PMID:15345242 | involved in, IDA PMID:30560934; IMP PMID:30560934
- Cntnap4 (contactin associated protein-like 4): acts upstream of or within, IDA (occurs in neural progenitor cell) PMID:25279559; IMP (occurs in neural progenitor cell) PMID:25279559 | involved in, IEA
- Hipk2 (homeodomain interacting protein kinase 2): involved in, IMP PMID:20579985
- Neurog1 (neurogenin 1): acts upstream of or within, IMP (occurs in inner ear; results in acquisition of features of sensory neuron) PMID:16145671; IDA PMID:23288605
- Nap1l2 (nucleosome assembly protein 1-like 2): involved in, IMP PMID:17591696
- Bhlhe22 (basic helix-loop-helix family, member e22): acts upstream of or within, IMP (occurs in retina inner nuclear layer; results in acquisition of features of amacrine cell) PMID:17092954; IMP (occurs in retina inner nuclear layer; results in acquisition of features of GABAergic neuron) PMID:17092954
- Rb1 (RB transcriptional corepressor 1): acts upstream of or within, IMP (occurs in sensory ganglion; results in acquisition of features of neuron) PMID:7958874
- Hdac1 (histone deacetylase 1): acts upstream of or within, IGI with Hdac2 PMID:19380719
- Isl1 (ISL1 transcription factor, LIM/homeodomain): acts upstream of or within, IMP (occurs in forebrain; results in acquisition of features of cholinergic neuron) PMID:18367596; IMP (results in acquisition of features of cholinergic neuron) PMID:18367596; IGI with Pou4f2 (occurs in retina; results in acquisition of features of retinal ganglion cell) PMID:18434416; IMP (occurs in future hindbrain; results in acquisition of features of motor neuron) PMID:8565076
- Vmn2r26 (vomeronasal 2, receptor 26): acts upstream of or within, IGI with Vmn2r1 (occurs in vomeronasal sensory neuron) PMID:29465786
- Epha2 (Eph receptor A2): acts upstream of or within, IDA (occurs in forebrain; results in acquisition of features of CNS neuron (sensu Vertebrata)) PMID:15145949; IMP (occurs in forebrain; results in acquisition of features of CNS neuron (sensu Vertebrata)) PMID:15145949
- Vxn (vexin): involved in, IMP PMID:29518376; IBA
- Dtnb (dystrobrevin, beta): involved in, IBA; ISO
- Vmn2r83 (vomeronasal 2, receptor 83): acts upstream of or within, IGI with Vmn2r1 (occurs in vomeronasal sensory neuron) PMID:29465786
- Ntrk2 (neurotrophic tyrosine kinase, receptor, type 2): involved in, IMP PMID:15372074
- Cebpb (CCAAT/enhancer binding protein beta): acts upstream of or within, IDA PMID:11733516
- Otx2 (orthodenticle homeobox 2): acts upstream of or within, IMP (occurs in midbrain; results in acquisition of features of dopaminergic neuron) PMID:15888661
- Cend1 (cell cycle exit and neuronal differentiation 1): involved in, IMP PMID:23658157; IEA
- Neurog2 (neurogenin 2): acts upstream of or within, IMP (occurs in midbrain lateral wall; results in acquisition of features of dopaminergic neuron) PMID:16396906
- Zic3 (zinc finger protein of the cerebellum 3): involved in, IMP PMID:17507568
- Hoxd1 (homeobox D1): acts upstream of or within, IMP (results in acquisition of features of pain receptor cell) PMID:21151121
- Pin1 (peptidyl-prolyl cis/trans isomerase, NIMA-interacting 1): involved in, IMP (occurs in cerebral cortex; happens during embryo development) PMID:22645310
- Trappc9 (trafficking protein particle complex 9): acts upstream of or within, IMP (occurs in enteric neuron) PMID:24011459
- Gata3 (GATA binding protein 3): acts upstream of or within, IMP PMID:20818386
- Ndn (necdin, MAGE family member): acts upstream of or within, IDA PMID:12198120
- Chat (choline O-acetyltransferase): acts upstream of or within, IMP (results in acquisition of features of motor neuron) PMID:12441053
- Atoh1 (atonal bHLH transcription factor 1): acts upstream of or within, IMP (results in acquisition of features of granule cell) PMID:14999071
- Myt1l (myelin transcription factor 1-like): involved in, IDA PMID:24243019; IDA PMID:28379941
- Reno1 (regulator of early neurogenesis 1): acts upstream of or within, IDA PMID:32969152; IMP PMID:32969152
- Psen1 (presenilin 1): acts upstream of or within, IMP PMID:10821758
- Drgx (dorsal root ganglia homeobox): acts upstream of or within, IMP (occurs in dorsal root ganglion; results in acquisition of features of peptidergic neuron) PMID:16978876
- Rnf112 (ring finger protein 112): involved in, IMP PMID:28684796; IEA; ISO
- Ppia (peptidylprolyl isomerase A): acts upstream of or within, IMP PMID:16352598
- Lnx2 (ligand of numb-protein X 2): acts upstream of or within, IDA (occurs in neural progenitor cell) PMID:25279559
- Runx1 (runt related transcription factor 1): acts upstream of or within, IMP (occurs in vestibulo-cochlear ganglion complex; results in acquisition of features of cholinergic neuron) PMID:15240886; IMP (occurs in vestibulo-cochlear ganglion complex; results in acquisition of features of CNS neuron (sensu Vertebrata)) PMID:15240886 | involved in, IBA
- Edn3 (endothelin 3): acts upstream of or within, IMP (occurs in colon; results in acquisition of features of neural crest derived neuron) PMID:9624616
- Ctnnb1 (catenin beta 1): involved in, IMP (results in acquisition of features of dopaminergic neuron; occurs in midbrain) PMID:25009587
- Bag1 (BCL2-associated athanogene 1): acts upstream of or within, IDA PMID:11965493
- Ryk (receptor-like tyrosine kinase): involved in, IDA PMID:19000841
- Ret (ret proto-oncogene): acts upstream of or within, IMP (occurs in dorsal root ganglion) PMID:17553423
- Lypd6 (LY6/PLAUR domain containing 6): acts upstream of or within, IDA (occurs in visual cortex) PMID:32467358
- Eomes (eomesodermin): acts upstream of or within, IMP PMID:18794345 | involved in, IMP PMID:30186101
- En2 (engrailed 2): acts upstream of or within, IGI with En1 (occurs in midbrain; results in acquisition of features of dopaminergic neuron) PMID:15175251; IGI with En1 (occurs in midbrain; results in acquisition of features of CNS neuron (sensu Vertebrata)) PMID:15340832; IGI with En1 (occurs in midbrain; results in acquisition of features of dopaminergic neuron) PMID:15340832; IGI with En1 (occurs in future midbrain; results in acquisition of features of serotonergic neuron) PMID:15607945 | involved in, IBA
- Ddit4 (DNA-damage-inducible transcript 4): involved in, ISS; ISO
- Ophn1 (oligophrenin 1): involved in, IEA; ISO
- Tbr1 (T-box brain transcription factor 1): acts upstream of or within, IMP PMID:20615956
- Cdk5r1 (cyclin dependent kinase 5, regulatory subunit 1): involved in, ISS; ISO
- Gas7 (growth arrest specific 7): acts upstream of or within, IDA PMID:15725398
- Tal1 (T cell acute lymphocytic leukemia 1): acts upstream of or within, IMP (occurs in spinal cord; results in acquisition of features of spinal cord interneuron) PMID:16292311
- Gata2 (GATA binding protein 2): acts upstream of or within, IMP (results in acquisition of features of serotonergic neuron) PMID:14973276
- Thap11 (THAP domain containing 11): acts upstream of or within, IMP PMID:26876175
- Map2k1 (mitogen-activated protein kinase kinase 1): acts upstream of or within, IMP (occurs in forebrain; results in acquisition of features of CNS neuron (sensu Vertebrata)) PMID:15145949 | involved in, IBA; ISO; IEA
- Abl1 (Abl proto-oncogene 1, non-receptor tyrosine kinase): acts upstream of or within, IGI with Abl2 PMID:9883720
- Dync2h1 (dynein cytoplasmic 2 heavy chain 1): acts upstream of or within, IMP (occurs in neural tube; results in acquisition of features of interneuron) PMID:21552265; IMP (occurs in neural tube; results in acquisition of features of motor neuron) PMID:21552265
- Hoxc8 (homeobox C8): acts upstream of or within, IMP (occurs in future spinal cord; results in acquisition of features of motor neuron) PMID:15753214
- Vmn2r65 (vomeronasal 2, receptor 65): acts upstream of or within, IGI with Vmn2r1 PMID:29465786
- Lrrk2 (leucine-rich repeat kinase 2): acts upstream of or within, IDA (occurs in brain) PMID:26355680 | involved in, IEA
- Ndp (Norrie disease (pseudoglioma) (human)): acts upstream of or within, IMP (occurs in astrocyte) PMID:30936556
- Ankrd11 (ankyrin repeat domain 11): acts upstream of or within, IMP (occurs in rostral migratory stream) PMID:38616269
- Brsk2 (BR serine/threonine kinase 2): acts upstream of or within, IGI with Brsk1 (occurs in cerebral cortex; results in acquisition of features of CNS neuron (sensu Vertebrata)) PMID:15705853; IGI with Brsk1 (occurs in hippocampus; results in acquisition of features of CNS neuron (sensu Vertebrata)) PMID:15705853 | involved in, IGI with Brsk1 PMID:15705853
- Rbpj (recombination signal binding protein for immunoglobulin kappa J region): acts upstream of or within, IMP (occurs in embryo; results in acquisition of features of neuron) PMID:9102301
- Casp3 (caspase 3): involved in, IBA; IEA
- Kdm2a (lysine (K)-specific demethylase 2A): acts upstream of or within, IMP PMID:25463925
- Baiap2 (brain-specific angiogenesis inhibitor 1-associated protein 2): involved in, IMP PMID:38149472; IEA
- Napa (N-ethylmaleimide sensitive fusion protein attachment protein alpha): acts upstream of or within, IMP PMID:14758363
- Ier2 (immediate early response 2): involved in, ISS; ISO; IEA
- Smarca1 (SNF2 related chromatin remodeling ATPase 1): involved in, IMP PMID:14609955
- Lhx2 (LIM homeobox protein 2): acts upstream of or within, IMP (occurs in olfactory epithelium; results in acquisition of features of olfactory receptor cell) PMID:15173589 | involved in, IBA
- Efna1 (ephrin A1): acts upstream of or within, IDA (occurs in forebrain; results in acquisition of features of CNS neuron (sensu Vertebrata)) PMID:15145949
- Abl2 (ABL proto-oncogene 2, non-receptor tyrosine kinase): acts upstream of or within, IGI with Abl1 PMID:9883720
- Tlx1 (T cell leukemia, homeobox 1): acts upstream of or within, IMP (occurs in spinal cord) PMID:12023301
- Mef2c (myocyte enhancer factor 2C): involved in, IMP PMID:18599437
- Barhl2 (BarH like homeobox 2): acts upstream of or within, IMP PMID:12657654; IDA (occurs in retina inner nuclear layer; results in acquisition of features of amacrine cell) PMID:14998930
- Gdf2 (growth differentiation factor 2): involved in, TAS PMID:20406889
- Pou4f1 (POU domain, class 4, transcription factor 1): acts upstream of or within, IMP (occurs in trigeminal nucleus; results in acquisition of features of sensory neuron) PMID:16040009
- Sox11 (SRY (sex determining region Y)-box 11): involved in, IBA; IEA
- Pigt (phosphatidylinositol glycan anchor biosynthesis, class T): acts upstream of or within, IDA PMID:16516892
- Tlx3 (T cell leukemia, homeobox 3): acts upstream of or within, IMP PMID:12023301; IMP (results in acquisition of features of sensory neuron) PMID:22787056
- Acsl4 (acyl-CoA synthetase long-chain family member 4): involved in, IBA | acts upstream of or within, IMP PMID:22366036
- Gm28836 (predicted gene 28836): involved in, IDA PMID:30560934
- Kcnq2 (potassium voltage-gated channel, subfamily Q, member 2): acts upstream of or within, IMP PMID:21466805
- Il1rapl1 (interleukin 1 receptor accessory protein-like 1): involved in, IDA (occurs in cerebral cortex neuron) PMID:21940441
- Kcnq3 (potassium voltage-gated channel, subfamily Q, member 3): acts upstream of or within, IMP PMID:21466805
- Fam168b (family with sequence similarity 168, member B): acts upstream of or within, IMP PMID:20716133
- Emx2 (empty spiracles homeobox 2): acts upstream of or within, IMP PMID:12561075 | involved in, IBA
- Corin (corin, serine peptidase): acts upstream of or within, ISO PMID:17670789
- Lmx1b (LIM homeobox transcription factor 1 beta): acts upstream of or within, IMP PMID:12897786; IMP (occurs in dorsal grey horn; results in acquisition of features of CNS neuron (sensu Vertebrata)) PMID:15229182 | involved in, IBA
- Nr4a2 (nuclear receptor subfamily 4, group A, member 2): acts upstream of or within, IMP (occurs in midbrain; results in acquisition of features of CNS neuron (sensu Vertebrata)) PMID:14622207; IMP (occurs in midbrain; results in acquisition of features of dopaminergic neuron) PMID:14622207; IMP (occurs in midbrain; results in acquisition of features of CNS neuron (sensu Vertebrata)) PMID:9520484; IMP (occurs in midbrain; results in acquisition of features of dopaminergic neuron) PMID:9520484
- Phox2b (paired-like homeobox 2b): acts upstream of or within, IMP (occurs in pancreas; results in acquisition of features of neural crest derived neuron) PMID:18506029
- Vmn2r82 (vomeronasal 2, receptor 82): acts upstream of or within, IGI with Vmn2r1 (occurs in vomeronasal sensory neuron) PMID:29465786
- Mnx1 (motor neuron and pancreas homeobox 1): acts upstream of or within, IMP (occurs in diaphragm; results in acquisition of features of motor neuron) PMID:11395002
- Emx1 (empty spiracles homeobox 1): acts upstream of or within, IMP PMID:12561075 | involved in, IBA
- Dok5 (docking protein 5): acts upstream of or within, IDA PMID:11470823
- Ldb1 (LIM domain binding 1): involved in, IEP PMID:8876198
- Vmn2r120 (vomeronasal 2, receptor 120): acts upstream of or within, IGI with Vmn2r1 PMID:29465786
- Ptprd (protein tyrosine phosphatase receptor type D): involved in, IDA (occurs in cerebral cortex neuron) PMID:21940441
- Pcsk9 (proprotein convertase subtilisin/kexin type 9): involved in, IMP PMID:12552133; IDA PMID:16893422
- Ccnd1 (cyclin D1): acts upstream of or within, IMP PMID:26876175
- Pax6 (paired box 6): involved in, IMP PMID:30186101
- Vmn2r81 (vomeronasal 2, receptor 81): acts upstream of or within, IGI with Vmn2r1 (occurs in vomeronasal sensory neuron) PMID:29465786
- Vmn2r1 (vomeronasal 2, receptor 1): acts upstream of or within, IMP (occurs in vomeronasal sensory neuron) PMID:29465786

Genes annotated directly: involved in, IBA (72):
Id3 Lhx4 Id4 Noto Wnt9b Lhx8 Wnt5b Lhx6 Wnt11 Rtn2 Tuba4a Erbb2 Wnt6 Acsl3 Vax1 Hdac6 Nr2e3 Wnt7b Tuba1c Sox2 Tuba1b Insm1 Wnt8b Wnt3 Wnt5a
Sox1 Sox4 Hes5 Wnt2 Wnt2b Irx4 Lhx5 Irx2 Runx2 Rtn1 Lhx3 Runx3 Lhx1 Irx3 Sox3 Ascl2 Irx1 Sox14 Gsx1 Wnt9a Erbb4 Snph Wnt4 Wnt16 Wnt3a
Rtn4 Sox15 Id2 Id1 Irx5 Wnt8a Vax2 Erbb3 Rtn3 Met Otp Wnt1 Wnt10b Lhx9 Nnat Sox12 Wnt7a Irx6 Sox21 Egfr Insm2 Wnt10a

Genes annotated directly: involved in, ISO; IEA (5):
- Fos (Fos proto-oncogene, AP-1 transcription factor subunit)
- Gfra1 (glial cell line derived neurotrophic factor family receptor alpha 1)
- Gpc2 (glypican 2 cerebroglycan)
- Tubb3 (tubulin, beta 3 class III)
- Vhl (von Hippel-Lindau tumor suppressor)

Genes annotated directly: involved in, ISS; IEA; ISO (4):
- Atp2b2 (ATPase, Ca++ transporting, plasma membrane 2)
- Fut9 (fucosyltransferase 9)
- Nova2 (NOVA alternative splicing regulator 2)
- Ercc6 (excision repair cross-complementing rodent repair deficiency, complementation group 6)

Genes annotated directly: involved in, IEA (19):
- Cntnap5a (contactin associated protein-like 5A)
- Trpc5 (transient receptor potential cation channel, subfamily C, member 5)
- Dmd (dystrophin, muscular dystrophy)
- Dnmt3a (DNA methyltransferase 3A)
- Cntnap5b (contactin associated protein-like 5B)
- Arx (aristaless related homeobox)
- Xrn2 (5'-3' exoribonuclease 2)
- S1pr1 (sphingosine-1-phosphate receptor 1)
- Hes1 (hes family bHLH transcription factor 1)
- Prdm12 (PR domain containing 12)
- Atf4 (activating transcription factor 4)
- Olig2 (oligodendrocyte transcription factor 2)
- St8sia2 (ST8 alpha-N-acetyl-neuraminide alpha-2,8-sialyltransferase 2)
- Cntnap1 (contactin associated protein-like 1)
- Cntnap3 (contactin associated protein-like 3)
- Cntnap2 (contactin associated protein-like 2)
- Dpysl5 (dihydropyrimidinase-like 5)
- Dll1 (delta like canonical Notch ligand 1)
- Cntnap5c (contactin associated protein-like 5C)

Genes annotated directly: involved in, ISO (7):
- Shc1 (src homology 2 domain-containing transforming protein C1)
- Ngf (nerve growth factor)
- Elavl4 (ELAV like RNA binding protein 4)
- Aifm1 (apoptosis-inducing factor, mitochondrion-associated 1)
- Cops2 (COP9 signalosome subunit 2)
- Chrdl1 (chordin-like 1)
- Gdnf (glial cell line derived neurotrophic factor)
